GOMF_TRANSLATION_REPRESSOR_ACTIVITY
Mus musculus, MSigDB 2026.2.Mm, GO molecular function

translation repressor activity

Exact source: GO:0030371

Members (35):
- Aco1 (aconitase 1)
- Bc1 (brain cytoplasmic RNA 1)
- Cirbp (cold inducible RNA binding protein)
- Cpeb1 (cytoplasmic polyadenylation element binding protein 1)
- Cpeb2 (cytoplasmic polyadenylation element binding protein 2)
- Cpeb3 (cytoplasmic polyadenylation element binding protein 3)
- Cpeb4 (cytoplasmic polyadenylation element binding protein 4)
- Cyfip1 (cytoplasmic FMR1 interacting protein 1)
- Dapl1 (death associated protein-like 1)
- Dhfr (dihydrofolate reductase)
- Eif4ebp1 (eukaryotic translation initiation factor 4E binding protein 1)
- Eif4ebp2 (eukaryotic translation initiation factor 4E binding protein 2)
- Eif4ebp3 (eukaryotic translation initiation factor 4E binding protein 3)
- Fmr1 (fragile X messenger ribonucleoprotein 1)
- Gigyf2 (GRB10 interacting GYF protein 2)
- Ifrd2 (interferon-related developmental regulator 2)
- Ireb2 (iron responsive element binding protein 2)
- Nanos1 (nanos C2HC-type zinc finger 1)
- Paip2 (polyadenylate-binding protein-interacting protein 2)
- Paip2b (poly(A) binding protein interacting protein 2B)
- Patl1 (protein associated with topoisomerase II homolog 1 (yeast))
- Patl2 (protein associated with topoisomerase II homolog 2 (yeast))
- Pura (purine rich element binding protein A)
- Purb (purine rich element binding protein B)
- Rara (retinoic acid receptor, alpha)
- Samd4 (sterile alpha motif domain containing 4)
- Samd4b (sterile alpha motif domain containing 4B)
- Serbp1 (serpine1 mRNA binding protein 1)
- Shmt1 (serine hydroxymethyltransferase 1 (soluble))
- Trim71 (tripartite motif-containing 71)
- Tyms (thymidylate synthase)
- Zfp36 (zinc finger protein 36)
- Zfp36l1 (zinc finger protein 36, C3H type-like 1)
- Zfp36l2 (zinc finger protein 36, C3H type-like 2)
- Zfp36l3 (zinc finger protein 36, C3H type-like 3)
